Platelet Storage Pool Deficiency
Homo sapiens, Harmonizome dataset DisGeNET Gene-Disease Associations

Link: https://www.disgenet.org/browser/0/1/0/C0032197
Set type: disease
Association: gene-disease associations curated from genetic association studies
Measurement: genetic association by data aggregation from genome-wide association and other genetic association studies

Genes (22):
- RAB27A (RAB27A, member RAS oncogene family)
- TFF1 (trefoil factor 1)
- AP3B1 (adaptor related protein complex 3 subunit beta 1)
- DOCK7 (dedicator of cytokinesis 7)
- PRDX5 (peroxiredoxin 5)
- AP3D1 (adaptor related protein complex 3 subunit delta 1)
- LYST (lysosomal trafficking regulator)
- HPS4 (HPS4 biogenesis of lysosomal organelles complex 3 subunit 2)
- BLOC1S5 (biogenesis of lysosomal organelles complex 1 subunit 5)
- HPS5 (HPS5 biogenesis of lysosomal organelles complex 2 subunit 2)
- ABCC4 (ATP binding cassette subfamily C member 4 (PEL blood group))
- RUNX1 (RUNX family transcription factor 1)
- BLOC1S6 (biogenesis of lysosomal organelles complex 1 subunit 6)
- DTNBP1 (dystrobrevin binding protein 1)
- SLC7A11 (solute carrier family 7 member 11)
- HPS1 (HPS1 biogenesis of lysosomal organelles complex 3 subunit 1)
- HOXD13 (homeobox D13)
- F10 (coagulation factor X)
- RAB27B (RAB27B, member RAS oncogene family)
- GFI1B (growth factor independent 1B transcriptional repressor)
- HPS3 (HPS3 biogenesis of lysosomal organelles complex 2 subunit 1)
- CSF3 (colony stimulating factor 3)
